Gene list: Small_Intestine-monocyte
Species: Homo sapiens
Database: Harmonizome dataset Tabula Sapiens Gene-Cell Associations
Description: monocyte from small intestine associated with CL_0000576 (Tabula Sapiens)
Set type: cell type
Association: gene-cell type associations by differential expression of gene across cell types
Measurement: gene expression by RNA-seq

Genes (100):
XKR4 MPZ L1CAM FOXD3 PLP1 NRXN1 CNTN2 TSPAN11 S100B LGI4 SLC35F1 PRIMA1 GRIK3 CHADL MYOT NRXN3 F2RL2 CDRT15 FLRT1 GPR155 INSC ZNF536 WNT6 SHISA9 GPM6B
COL28A1 IP6K3 SCN7A SHC4 KCNMB4 NCAM1 RASGEF1C DLX2 RCAN1 ARHGEF26 COL9A3 GPR37L1 KIRREL3 CADM2 LRAT SEMA3B HSPA12A ALK SORCS1 GFRA3 FAM181B MROH8 ANK3 TDRD9 CDRT4
ST6GALNAC5 LMTK1 FXYD1 NPTX2 TMOD2 ABL2 MT3 IGSF11 CDC20B KHDRBS3 NLGN4X NLGN3 PMEPA1 SYN3 CTNNAL1 HSPA1B OTOGL SOX8 TMEM132B NFATC2 HSPA1A ADGRB3 PAPPA PLEKHB1 SLITRK2
CMTM5 WDR86 ADARB2 MAFF TAS2R39 SPANXA1 PDGFA SFRP5 SOX10 TTYH1 STARD13 GAS7 EPB41L2 PCDH10 FAM222A DNAJB1 SCN9A CRYAB OLFML2A PTPDC1 NGFR PLCE1 NTM SOX6 TMEM176B
